Organism: Mus musculus
Source: miEAA, miRPathDB GO Molecular function mature

microRNAs (7):
mmu-miR-125b-2-3p, mmu-miR-148a-3p, mmu-miR-148b-3p, mmu-miR-152-3p, mmu-miR-1949, mmu-miR-1960, mmu-miR-201-5p

microRNA set: integrin binding
